GW621431X
Homo sapiens, Probes & Drugs

Targets (13):
- ACVR1 (activin A receptor type 1): inhibitor; biochemical pActivity 6.05
- ATM (ATM serine/threonine kinase): inhibitor; biochemical pActivity 6.63
- CDC42BPG (CDC42 binding protein kinase gamma): inhibitor; biochemical pActivity 5.69
- CLK1 (CDC like kinase 1): inhibitor; biochemical pActivity 6.18
- CLK2 (CDC like kinase 2): inhibitor; biochemical pActivity 6.39
- CLK4 (CDC like kinase 4): inhibitor; biochemical pActivity 6.02
- DDX3X (DEAD-box helicase 3 X-linked): inhibitor; biochemical pActivity 5.68
- FLT1 (fms related receptor tyrosine kinase 1): cellular pActivity 4.86
- FLT3 (fms related receptor tyrosine kinase 3): inhibitor; biochemical pActivity 6.2
- FLT4 (fms related receptor tyrosine kinase 4): cellular pActivity 4.86
- KDR (kinase insert domain receptor): biochemical pActivity 7.04
- RIPK3 (receptor interacting serine/threonine kinase 3): inhibitor; biochemical pActivity 5.71
- TGFBR2 (transforming growth factor beta receptor 2): inhibitor; biochemical pActivity 6.25
